microRNA set: somatic recombination of immunoglobulin gene segments (GO:0016447)
Species: Mus musculus
Database: miEAA, GO Annotations indirect mature

microRNAs (6):
- mmu-miR-129-5p
- mmu-miR-203-3p
- mmu-miR-216b-5p
- mmu-miR-3064-3p
- mmu-miR-3108-5p
- mmu-miR-3470a
